protein kinase A catalytic subunit binding
Macaca mulatta, Gene Ontology annotations

Binding to one or both of the catalytic subunits of protein kinase A.

Identifier: GO:0034236
Synonyms: PKA catalytic subunit binding
Parent terms: is a protein kinase binding; is a protein kinase A binding
Aspect: molecular function
Evidence codes: IBA biological aspect of ancestor; IEA electronic annotation

Genes annotated directly (4):
- PRKAR1A (protein kinase cAMP-dependent type I regulatory subunit alpha): enables, IBA; IEA
- PRKAR2B (protein kinase cAMP-dependent type II regulatory subunit beta): enables, IBA; IEA
- PRKAR2A (protein kinase cAMP-dependent type II regulatory subunit alpha): enables, IBA; IEA
- PRKAR1B (protein kinase cAMP-dependent type I regulatory subunit beta): enables, IEA; IBA

Genes annotated directly: enables, IEA (7):
- RYR2 (ryanodine receptor 2)
- CSK (C-terminal Src kinase)
- SOX9 (SRY-box transcription factor 9)
- SMO (smoothened, frizzled class receptor)
- EZR (ezrin)
- KCNQ1 (potassium voltage-gated channel subfamily Q member 1)
- GSK3B (glycogen synthase kinase 3 beta)
